# glutamate receptor signaling pathway

Organism: Homo sapiens
Source: Gene Ontology annotations
Aspect: biological process
Evidence codes: IBA biological aspect of ancestor; IDA direct assay; IEA electronic annotation; IMP mutant phenotype; IPI physical interaction; ISS sequence or structural similarity; NAS non-traceable author statement; TAS traceable author statement

The series of molecular signals initiated by the binding of glutamate to its receptor on the surface of a target cell, and ending with the regulation of a downstream cellular process, e.g. transcription.

Genes annotated directly (17):
- GRIN2C (glutamate ionotropic receptor NMDA type subunit 2C): involved in, TAS PMID:9798920
- GRIK5 (glutamate ionotropic receptor kainate type subunit 5): involved in, NAS PMID:34706237; IEA
- KCNB1 (potassium voltage-gated channel subfamily B member 1): involved in, ISS; IEA
- GNAQ (G protein subunit alpha q): involved in, IBA
- GRM2 (glutamate metabotropic receptor 2): involved in, IEA
- GRIA4 (glutamate ionotropic receptor AMPA type subunit 4): involved in, TAS PMID:8589990
- GRIK2 (glutamate ionotropic receptor kainate type subunit 2): involved in, NAS PMID:34706237; IMP PMID:34739836; TAS PMID:7536611
- GRIA3 (glutamate ionotropic receptor AMPA type subunit 3): involved in, TAS PMID:1709304
- FMR1 (fragile X messenger ribonucleoprotein 1): involved in, ISS
- GRIK1 (glutamate ionotropic receptor kainate type subunit 1): involved in, NAS PMID:21893069; NAS PMID:34706237; TAS PMID:8260617
- GRIN2A (glutamate ionotropic receptor NMDA type subunit 2A): involved in, TAS PMID:8768735; IEA
- SLC1A1 (solute carrier family 1 member 1): involved in, IEA
- GRIK3 (glutamate ionotropic receptor kainate type subunit 3): involved in, IPI PMID:16958029; NAS PMID:34706237; IDA PMID:7719709
- PLCB1 (phospholipase C beta 1): involved in, ISS; IEA
- GRID2 (glutamate ionotropic receptor delta type subunit 2): involved in, TAS PMID:9465309
- GRIN2B (glutamate ionotropic receptor NMDA type subunit 2B): involved in, TAS PMID:8768735
- GRIK4 (glutamate ionotropic receptor kainate type subunit 4): involved in, NAS PMID:34706237; TAS PMID:8263508; IEA

Complexes and other annotated entities (18):
- GluK1 glutamate ionotropic kainate-type receptor complex: involved in, NAS PMID:21893069
- GLUK1-GLUK2 glutamate ionotropic kainate-type receptor complex: involved in, NAS PMID:34706237
- GLUK1-GLUK2-GLUK3-GLUK4 glutamate ionotropic kainate-type receptor complex: involved in, NAS PMID:34706237
- GLUK1-GLUK2-GLUK3-GLUK5 glutamate ionotropic kainate-type receptor complex: involved in, NAS PMID:34706237
- GLUK1-GLUK2-GLUK4 glutamate ionotropic kainate-type receptor complex: involved in, NAS PMID:34706237
- GLUK1-GLUK2-GLUK5 glutamate ionotropic kainate-type receptor complex: involved in, NAS PMID:34706237
- GLUK1-GLUK3 glutamate ionotropic kainate-type receptor complex: involved in, NAS PMID:34706237
- GLUK1-GLUK3-GLUK4 glutamate ionotropic kainate-type receptor complex: involved in, NAS PMID:34706237
- GLUK1-GLUK3-GLUK5 glutamate ionotropic kainate-type receptor complex: involved in, NAS PMID:34706237
- GLUK1-GLUK4 glutamate ionotropic kainate-type receptor complex: involved in, NAS PMID:34706237
- GLUK1-GLUK5 glutamate ionotropic kainate-type receptor complex: involved in, NAS PMID:34706237
- GluK2 glutamate ionotropic kainate-type receptor complex: involved in, IMP PMID:34739836
- GLUK2-GLUK3 glutamate ionotropic kainate-type receptor complex: involved in, NAS PMID:34706237
- GLUK2-GLUK4 glutamate ionotropic kainate-type receptor complex: involved in, NAS PMID:34706237
- GLUK2-GLUK5 glutamate ionotropic kainate-type receptor complex: involved in, NAS PMID:34706237
- GLUK3 glutamate ionotropic kainate-type receptor complex: involved in, IPI PMID:16958029
- GLUK3-GLUK4 glutamate ionotropic kainate-type receptor complex: involved in, NAS PMID:34706237
- GLUK3-GLUK5 glutamate ionotropic kainate-type receptor complex: involved in, NAS PMID:34706237

Further genes annotated to more specific terms (32):
GRM8, TRPM1, HOMER3, PTK2B, CAPN1, GRIA2, HOMER2, FYN, DLG4, GRIN3A, HOMER1, CPEB4, GRM1, GRIN3B, CDK5R1, GRID1, GRM3, GRIN2D, NRXN1, GRM7, SHANK1, APP, GRM5, RASD1, ADRB2,
GRIN1, NLGN1, GRM4, MEF2C, GRM6, CLN3, GRIA1

Identifier: GO:0007215
Synonyms: glutamate signaling pathway; glutamate signalling pathway
Parent terms: is a cell surface receptor signaling pathway
Child terms with annotated genes: G protein-coupled glutamate receptor signaling pathway (14); ionotropic glutamate receptor signaling pathway (31)
